GLI1 (GLI family zinc finger 1)
Homo sapiens, ChEA3 tissue library, muscle

Content: genes co-expressed with the factor in samples of this tissue

Co-expressed genes (300):
SLC26A10P, ENTPD2, ADGRB1, APOD, DCDC2C, ALLC, MIA, DTX1, DAZ2, FOXD2, NTN5, CCDC154, PRDM12, KIAA1755, MAGEB1, IGLJ2, C4B, NR1H3, MAG, CYP27B1, DMRTA2, TRBV20-1, FOXS1, BPIFB3, ITGB4,
BPIFB4, ZNF861P, TRAJ49, LRRC71, RP11-342M3.2, MAGEC1, FGFBP2, ARHGEF25, PODNL1, DRGX, CTDSP2, FMO1, RP4-668E10.2, C4A, SOHLH1, VENTXP5, SAP25, TLX3, LRRC10B, RP11-692C24.3, CLDN1, LAG3, DCX, C1orf94, MROH3P,
RP11-320N7.1, DTX3, TFAP2E, OLFML2B, RP11-655G22.2, SIN3B, TRIB2, PTGDS, OS9, LA16C-349E11.1, CDK4, CD22, SHMT2, SLCO1C1, RP11-613E4.5, AC090954.5, CELA2B, SPOCK3, KCNIP1, TAC1, CC2D1A, AC011515.2, SIPA1, NAPSB, PLEKHB1,
CXorf65, TRAJ35, CMTM2, MARCHF9, PLK5, UCN3, FGFR4, NPIPB1P, LTBP3, PALM3, GJB2, TSPAN31, RP11-715L17.1, EVL, MBD6, PADI3, PEG3, HHIPL2, PAPLN, ZIM2, ALK, PVALEF, METTL1, MPPED1, ATP13A2,
GCGR, MMP28, RP11-2G1.2, MICALL2, PKDCC, ZBTB39, PHYHIP, HTR3E, MARS1, ARHGAP33, RP11-325P15.1, VIT, EYA2, LENG8, OPRD1, TOP3A, ZNF488, MIR1199, PLCG1, B4GALNT1, PLEKHA4, HLA-DRB5, GSN, TPRX1P1, SKP2,
NDST4, EFNB1, OLIG2, LACTBL1, KCNC1, SOX8, RP11-546B8.6, RP4-666O22.3, INSRR, FAM156B, PHLDB1, LHFPL6, LCAT, CROCC, TRAC, TSPAN11, SPATA31C2, DEF6, AL589743.1, PTCH2, BRME1, JAKMIP2, RNASET2, WFDC1, PCDH8,
RP11-551L14.7, ARHGAP4, RP4-800G7.2, LMTK1, KCNK17, THBS4, KLHDC8A, CIMIP2C, ECRG4, TAGAP, TBCD, PIP4K2C, PPT2-EGFL8, EFHD2, AGAP2, TAF1C, ARHGEF1, GS1-590J6.2, RAI1, FUT2BP, MARK2P9, SHISA6, RAB3IL1, CCNL2, LRCH4,
CACNA2D4, TMEM198B, RP5-1052I5.2, LEF1, MAP3K6, POU4F1, TRAJ32, RAB4B, CSAD, TMEM278, TENM2, TTLL3, APBB3, CTD-2343P13.1, MYOD1, RTP5, COL9A3, ZMYND15, OXER1, ETV4, EEF1AKMT3, LRCOL1, FOXD4L1, TSPY5P, PEAR1,
GID8, NXPH4, NRXN2, MEST, MAPK8IP3, POM121L9P, PGBDF, SFRP5, RPP40P2, CARD9, AKAP8P1, COL16A1, ADCY3, DENND6B, TSHZ3, BCRP3, CBX2, PLVAP, TMEM151B, RIPPLY1, LYZL1, DBX1, TP73, EGFL8, TRIM62,
GNRH1, NR2F2, ZDHHC22, FCRLA, CYGB, TEX14BP, ARRB1, CDK5RAP3, ZNF251, OAF, ELOCP20, LCNL1, TEPSIN, CPLX1, FHIP1B, GGT5, PAGR1, FEV, AC008746.10, SORCS2, CDK10, SOX9, RP11-21I4.3, NELFCD, LIME1,
CDH19, POU2AF3, ZNF783, BRINP1, CYS1, RP11-365D9.1, PCED1A, FBXO41, BMP8B, RP11-262H14.5, LTB4R, N4BP3, TRIM47, IQSEC3, DAZ4, CFAP410, PRB2, RP11-22B23.2, IRF3, SEMA6B, RP1-85D24.3, CTC-278L1.1, TSFM, ANGPTL7, GSDMD,
TOX3, TMEM59L, PTPRN2, C1QTNF2, LAPTM5, ITGB7, TNPO2, FAM156A, CAMK2N2, DAZ1, CTD-2318O12.1, RP11-467J12.4, RFLNA, B4GALNT4, MAPK15, GIGYF1, RP11-571M6.15, CCDC40, CH507-9B2.1, INHBC, GP6, INPP5D, PCGF2, GNG13, PRCD
